# NYSTAGMUS

Organism: Homo sapiens
Source: Enrichr library ClinVar 2025
Set type: genes associated with a disease
Resource: https://www.ncbi.nlm.nih.gov/clinvar/

Genes (12):
- FRMD7 (FERM domain containing 7)
- CNGB3 (cyclic nucleotide gated channel subunit beta 3)
- ROBO1 (roundabout guidance receptor 1)
- KCNV2 (potassium voltage-gated channel modifier subfamily V member 2)
- RPE65 (retinoid isomerohydrolase RPE65)
- PAX6 (paired box 6)
- TMEM67 (transmembrane protein 67)
- TYR (tyrosinase)
- CASK (calcium/calmodulin dependent serine protein kinase)
- GPR143 (G protein-coupled receptor 143)
- CEP290 (centrosomal protein 290)
- GUCY2D (guanylate cyclase 2D, retinal)
